Transcription factor: SRY (sex determining region Y)
Species: Homo sapiens
Database: ChEA3, GTEx co-expression library
Content: the 300 genes whose expression follows the factor's most closely across GTEx samples

Co-expressed genes (300):
FRMD6, PRKY, TLCD3A, AJUBA, NLRP10, TMTC3, SLC61A1, AMMECR1, TRIM35, IL36R, LINC00640, TMEM45A, SNAI2, HOXC13-AS, CMKLR2, FAF2, CD109, DEGS1, LRRC8E, ETV3, FOXN1, POU2F3, FBXO28, HOXC11, INKA1,
YTHDF2, IL20RB, BICD2, KRT80, TINCR, TMEM254, BCL2L2-PABPN1, SERPINB8, BPIFC, TUFT1, ACER1, KLC3, LGALS7, NOTCH2, DSC3, ADGRF2P, TFAP2A, GJB4, RDH12, KCNK7, THEM5, SERPINB7, SLC39A2, GJB3, SLC35F2,
SDR9C7, PERP, SACK1C, LYPD6B, PTPN13, DSG1, DMKN, UTP25, ZNF416, TM9SF4, GAL3ST4, DSC1, POF1B, SERPINB5, ABCA12, ADGRF4, NIPAL4, GPNMB, AGAP2-AS1, CDCA4, ANKRD35, LY6G6C, ZNF750, IGFL3, PROKR1,
HS3ST6, SERPINA12, SBSN, KLK7, KRT1, LINC02247, CERS3, LINC01805, GTF3C4, CENPP, WFDC5, KRTDAP, LIPM, CCND1, ZDHHC5, RNH1, TGM5, KRT10, SACK1B, TFAP2C, GATA3, TWIST1, XG, EFNA3, PARD6G,
SPPL3, ALOXE3, DSP, EGFR, PKP1, BNIPL, CLEC2A, RALBP1, RARG, CAPNS2, LIPK, CCDC137, PLA2G4E, AADACL2, DR1, LRP4-AS1, RNF227, XXYLT1, SLC38A2, TP63, EPHX3, CTNNBIP1, FZD6, ACVR2A, RNF39,
PLA2G4F, ZFP64, NKPD1, CD207, KRT77, CD1A, JUP, TUT7, DLX3, WNT3, IPPK, MGME1, EDDM13, ELOVL4, TRIM29, NECTIN4, GJB5, KLK5, LINC01117, COL17A1, GNB4, CASP14, STXBP5, NHLRC1, TNFRSF19,
LYPD5, CARD14, SPTLC3, RAB38, PSAPL1, UNC93A, CDHR1, OR1Q1, MYOF, DIRC1, SDR42E1, TMPRSS13, IDE, ALOX12B, ACAD9, CYP4F22, PGLYRP3, CDSN, BLMH, SMAD5-AS1, ALDH3B2, EXPH5, LINC01960, LINC01956, CCL27,
DLX5, IGFL2, PCDHGB4, APPL2, PCDHGA11, XPC, TAF1B, AHNAK2, LGALSL, LINC02017, METRNL, SACK1G, GNAI3, RIN1, ASCC3, EFNA4, CTTNBP2NL, SPTLC1, IL36B, GAN, PPP1R13L, EXOC4, EN1, PLA2G2F, SUFU,
HOXC8, KRT14, CITED2, GSDMA, TRAF3IP2, TET3, IRF6, LINC01254, LINC00519, EIF6, LINC01204, PGLYRP4, GTF2H1, PCDHGA10, PKP3, CD44, BRIX1, HR, RCC2, CWH43, GPR87, COX10-DT, CLDN1, FARP2, SLC10A6,
SLC12A9-AS1, VANGL1, GLTP, IL36RN, PIGC, RAPGEFL1, REEP4, DEGS2, LORICRIN, ATP7A, OR5P3, CHRNA9, PNPLA1, KLRF2, GAS6-DT, HOXA1, PHLDB3, UGT3A2, MLANA, SNAPC1, HOXC-AS3, ZNF770, CALML5, PALB2, KDM4A,
UBAC2, KPLCE, FLG, OR5P2, WNT7B, PLA2G4E-AS1, EPHB3, KPRP, CDX4, PGRMC2, RTL10, GAR1, KCNK2, PAPPA, LINC01550, ASPRV1, ACBD3, HTR7P1, POLH, NCK1, NLGN4Y-AS1, TRIAP1, ADAT3, LINC01465, POU3F1,
DAPL1, ANXA2, LINC01111, LNCTAM34A, GNG12, XKRX, RORA, ATP6V1C2, TYR, KLF4, IL37, SDC1, PLEKHN1, CARD18, LAMB4, MME, CPA4, UBE2Z, ZNF57, FLG2, IFFO2, SF3B3, ARHGEF19, TLCD1, CAMSAP3
